# CILP

Organism: Homo sapiens
Source: Harmonizome dataset Pathway Commons Protein-Protein Interactions
Set type: interacting protein
Association: protein-protein associations from low-throughput or high-throughput protein-protein interaction data
Measurement: association by data aggregation

cartilage intermediate layer protein, nucleotide pyrophosphohydrolase. Major alterations in the composition of the cartilage extracellular matrix occur in joint disease, such as osteoarthrosis. This gene encodes the cartilage intermediate layer protein (CILP), which increases in early osteoarthrosis cartilage. The encoded protein was thought to encode a protein precursor for two different proteins; an N-terminal CILP and a C-terminal homolog of NTPPHase, however, later studies identified no nucleotide pyrophosphatase phosphodiesterase (NPP) activity. The full-length and the N-terminal domain of this protein was shown to function as an IGF-1 antagonist. An allelic variant of this gene has been associated with lumbar disc disease. [provided by RefSeq, Sep 2010] (NCBI Entrez Gene Database, 8483)

Genes (4):
- CDC20 (cell division cycle 20)
- NEDD1 (NEDD1 gamma-tubulin ring complex targeting factor)
- TGFB1 (transforming growth factor beta 1)
- THBS1 (thrombospondin 1)

Link: http://www.ncbi.nlm.nih.gov/gene/8483
